mir186
Homo sapiens, Harmonizome dataset GeneRIF Biological Term Annotations

Set type: biological term
Association: gene-biological term associations from literature-supported statements describing functions of genes
Measurement: association by literature curation

Genes (8):
- MIR3651 (microRNA 3651)
- MIR494 (microRNA 494)
- P2RX7 (purinergic receptor P2X 7)
- MIR150 (microRNA 150)
- ROCK1 (Rho associated coiled-coil containing protein kinase 1)
- MIR186 (microRNA 186)
- PTTG1 (PTTG1 regulator of sister chromatid separation, securin)
- CSNK2A1 (casein kinase 2 alpha 1)
